Organism: Homo sapiens
Source: ChEA3 tissue library, muscle
Content: genes co-expressed with the factor in samples of this tissue

Co-expressed genes (300):
RFNG, BTBD2, CRTC1, DNAJB2, VEGFB, RAB11B, INTS15, ZFTRAF1, ABHD8, FHIP2B, CRTC2, SYNGR1, YJU2B, GAA, SORBS3, VPS9D1, ZBTB4, PKN1, RING1, PIDD1, RANBP3, C11orf68, SAXO4, RAB24, ZFAND3,
SYVN1, CIC, GLI4, PIP4P1, PCSK4, CNPPD1, CTDSP1, RXRB, TAF6, ATN1, UBALD1, NUCB1, CIZ1, CXXC1, WBP2, SSH3, TCEA2, GPR137, TNFSF12, HDAC10, TMEM240, RELA, ZC3H3, FAM234A, PPP2R5B,
GRINA, CLCN7, SCNN1D, SH3GLB2, GIT1, ULK1, MROH6, ZFYVE19, FLOT1, ZDHHC8, TOLLIP, TAF1C, CCS, DNPEP, FKBP8, NFKBIL1, WASH7P, FAM193B, INPP5E, MINK1, FBRS, ZNF385A, ANAPC2, AGPAT1, MAP1LC3A,
USP20, ZMIZ2, CFAP410, CHMP4B, RAB3IL1, ZNF444, AKT1S1, FAM167B, ADAMTSL5, MED29, RGL2, FLYWCH1, NPR2, ZNF862, TMEM129, MED16, TMEM259, TMEM8B, SELENOO, CTF1, C8orf82, ZFAND2B, NAXD, TUBG2, THAP8,
MAP2K2, ZFPL1, SLC25A28, ABTB1, STARD3, MBD6, MED15, ALAD, EPHX1, WASH3P, CDIPT, COASY, ACAP3, SCAF1, PTPN23, ZSWIM9, ZER1, CCDC106, RAB7A, ENKD1, FO538757.1, ENTREP3, RBCK1, TAB1, RNF208,
FIZ1, MAPK3, GDPD3, ZDHHC1, PRRT1, TMEM175, B3GALT4, ADAMTS13, CLASRP, ZDHHC7, SGSH, TPRG1L, CCDC92, ZNF446, ZNF219, TMEM222, SHARPIN, MAFK, ZNF598, TSC22D4, TEPSIN, MTMR9LP, ZNF319, DNAJC4, ZCCHC24,
DPP7, ZNF581, ZNF384, NPRL3, PSKH1, WASHC1, TMEM109, GRK5, DLGAP4, MIGA2, ARAP1, PPP1R12C, NR1H2, SPPL2B, RNF187, GPR108, CSNK1D, ZBTB7A, SH2B1, DCST2, NHERF2, BORCS8-MEF2B, ASIC3, TPRN, LIME1,
CYGB, AKAP17A, PTOV1, ARL8A, WFS1, HSF1, HEBP1, CDK9, LDB1, WASH2P, AXIN1, RNPEPL1, VPS37C, RIPOR1, LRP3, POMGNT2, ZNF358, RAB40C, PPP1R37, PRKRIP1, LZTS2, SCYL1, HDAC7, FBXL15, CDK11B,
TPRA1, TMEM86B, LRCH4, SQSTM1, SLC35E2B, ZNF777, VAMP2, PEX14, SF3A2, POLR2E, VPS37D, TBC1D17, ZNF775, ABHD17A, INAFM1, PIP5K1C, TMUB1, TMEM198B, DXO, KPTN, MOSPD3, PLEKHM2, GIGYF1, KIFC2, TICAM1,
SLC16A11, RARA, TBC1D25, GNPTG, FCGRT, SAT2, IKBKG, RNF167, TNIP2, OSGIN1, TEX261, SETD1B, RGS11, SREBF1, MLST8, LCAT, BRI3, UBXN1, TNFRSF14, LYNX1, SIGIRR, MED25, CTD-2021A8.3, PI4KB, GORASP1,
LTBP4, APBB1, CDIP1, LRRC75B, TESK1, ZNF580, SEMA3B, TPP1, ZNF579, FGF17, IRF2BP1, USP21, NAPA, GSK3A, GGA3, IDUA, WIZ, CLPTM1, PSAP, PIGZ, PCED1A, ELANE, C1orf56, KAT2A, GRAMD1A,
TMEM63B, ACTMAP, RP11-603B24.2, CST3, MGRN1, MIR1199, CD81, NAA80, R3HDM4, PIGQ, METTL25B, SLC45A1, TNFSF13, PHETA1, TFE3, SLC66A2, SPSB3, ANKRD53, PODN, ADAM33, MAPK7, FRS3, XAB2, SERPING1, OCEL1

Transcription factor: PHF1 (PHD finger protein 1)
